Organism: Canis lupus familiaris
Source: Gene Ontology annotations
Aspect: cellular component
Evidence codes: IBA biological aspect of ancestor; IEA electronic annotation; ISS sequence or structural similarity

Genes annotated directly (6):
- A0A8I3PY06: is active in, IBA
- ALPL (alkaline phosphatase, biomineralization associated): is active in, IEA | located in, IEA
- COX17 (cytochrome c oxidase copper chaperone COX17): is active in, IBA | located in, IEA; ISS
- MYOC (myocilin): located in, ISS; IEA
- PPOX (protoporphyrinogen oxidase): is active in, IEA | located in, IEA
- PRELID3B (PRELI domain containing 3B): is active in, IBA; IEA | located in, IEA

Genes annotated directly: located in, IEA (45):
- A0A8I3S7W7
- BLOC1S1 (biogenesis of lysosomal organelles complex 1 subunit 1)
- CDC25C (cell division cycle 25C)
- STARD7 (StAR related lipid transfer domain containing 7)
- MICU3 (mitochondrial calcium uptake family member 3)
- PNPT1 (polyribonucleotide nucleotidyltransferase 1)
- NME4 (NME/NM23 nucleoside diphosphate kinase 4)
- REXO2 (RNA exonuclease 2)
- PINK1 (PTEN induced kinase 1)
- A0A8I3PX73
- TIMM9 (translocase of inner mitochondrial membrane 9)
- LOC102151128 (nucleoside diphosphate kinase, mitochondrial-like)
- NDUFB7 (NADH:ubiquinone oxidoreductase subunit B7)
- AIFM1 (apoptosis inducing factor mitochondria associated 1)
- A0A8I3Q4Z2
- CLPB (ClpB family mitochondrial disaggregase)
- AGK (acylglycerol kinase)
- FKBP10 (FKBP prolyl isomerase 10)
- MIX23 (mitochondrial matrix import factor 23)
- PRELID3A (PRELI domain containing 3A)
- COA6 (cytochrome c oxidase assembly factor 6)
- NLN (neurolysin)
- MICU1 (mitochondrial calcium uptake 1)
- CMC4 (C-X9-C motif containing 4)
- TIMM29 (translocase of inner mitochondrial membrane 29)
- NDUFS5 (NADH:ubiquinone oxidoreductase subunit S5)
- CIAPIN1 (cytokine induced apoptosis inhibitor 1)
- SIRT5 (sirtuin 5)
- TIMM10B (translocase of inner mitochondrial membrane 10B)
- THEM4 (thioesterase superfamily member 4)
- CEP89 (centrosomal protein 89)
- FBXL4 (F-box and leucine rich repeat protein 4)
- CHCHD4 (coiled-coil-helix-coiled-coil-helix domain containing 4)
- SUOX (sulfite oxidase)
- THOP1 (thimet oligopeptidase 1)
- AK2 (adenylate kinase 2)
- GFER (growth factor, augmenter of liver regeneration)
- CHCHD2 (coiled-coil-helix-coiled-coil-helix domain containing 2)
- NDUFA8 (NADH:ubiquinone oxidoreductase subunit A8)
- NDUFS1 (NADH:ubiquinone oxidoreductase core subunit S1)
- MICU2 (mitochondrial calcium uptake 2)
- NBR1 (NBR1 autophagy cargo receptor)
- CHCHD7 (coiled-coil-helix-coiled-coil-helix domain containing 7)
- STOML2 (stomatin like 2)
- TIMM10 (translocase of inner mitochondrial membrane 10)

Genes annotated directly: is active in, IBA | located in, IEA (15):
A0A8I3MJC5, A0A8I3N044, A0A8I3NZR2, A0A8I3PEL8, A0A8I3Q729, ARL2BP, CHCHD5, COA4, COA7, CYCS, GATM, OPA1, PRELID1, PRELID2, TRIAP1

Genes annotated directly: is active in, IEA (5):
CMC1, CCS, CPT1B, OMA1, CPOX

Further genes annotated to more specific terms (3):
LMNB2, A0A8I3PWA2, A0A8I3NLQ5

GO term: mitochondrial intermembrane space
The region between the inner and outer lipid bilayers of the mitochondrial envelope.
Identifier: GO:0005758
Synonyms: mitochondrial envelope lumen
Parent terms: is a organelle envelope lumen; part of mitochondrial envelope
Child terms with annotated genes: mitochondrial intermembrane space chaperone complex (6)
